# glyceraldehyde-3-phosphate dehydrogenase (NAD+) (phosphorylating) activity

Organism: Escherichia coli K-12
Source: Gene Ontology annotations
Aspect: molecular function
Evidence codes: IBA biological aspect of ancestor; IDA direct assay; IEA electronic annotation

Catalysis of the reaction: D-glyceraldehyde 3-phosphate + phosphate + NAD+ = 3-phospho-D-glyceroyl phosphate + NADH + H+.

Genes annotated directly (2):
- epd (D-erythrose-4-phosphate dehydrogenase): enables, IDA PMID:9182530; IBA
- gapA (glyceraldehyde-3-phosphate dehydrogenase A): enables, IDA PMID:10190977; IDA PMID:2659073; IEA

Identifier: GO:0004365
Parent terms: is a glyceraldehyde-3-phosphate dehydrogenase (phosphorylating, [NAD(P)+] ) activity
